# abnormal dorsoventral coat patterning

Organism: Mus musculus
Source: Mouse Genome Informatics, Mammalian Phenotype annotations of single-gene genotypes

irregular or unusual pigmentation pattern of the dorsal-to-ventral axis compared to control animals

Genes whose perturbation gives this phenotype (2):
- Uqcrfs1 (ubiquinol-cytochrome c reductase, Rieske iron-sulfur polypeptide 1): Uqcrfs1<tm1Ctm>/Uqcrfs1<tm1Ctm> PMID:18401429; Uqcrfs1<tm1Ctm>/Uqcrfs1<+> PMID:18401429
- a (nonagouti): a<t>/a<t>; a<td>/a; a<td>/a<td>; 2 more

Identifier: MP:0008238
Parent terms: is a abnormal coat/hair pigmentation
